Organism: Mus musculus
Source: miRecords validated targets

Validated targets (1):
- PDGFR-Œ≤: PMID 21684288

microRNA: hsa-miR-9
